actin cortical patch localization
Macaca mulatta, Gene Ontology annotations

Any process in which actin cortical patches are transported to, or maintained in, a specific location. An actin cortical patch is a discrete actin-containing structure found just beneath the plasma membrane in fungal cells.

Identifier: GO:0051666
Synonyms: actin cortical patch localisation; establishment and maintenance of actin cortical patch localization
Parent terms: is a cellular localization
Aspect: biological process
Evidence codes: IEA electronic annotation

Genes annotated directly (2):
- BIN3 (bridging integrator 3): involved in, IEA
- SH3YL1 (SH3 and SYLF domain containing 1): involved in, IEA
